Organism: Homo sapiens
Source: Harmonizome dataset COMPARTMENTS Curated Protein Localization Evidence Scores
Set type: cellular component
Association: protein-cellular component associations by integrating evidence from manual literature curation
Measurement: association by literature curation

Genes (268):
RBM11, SON, FTO, TERT, RNPS1, WTAP, SQSTM1, RCHY1, WT1, NCOR2, OGG1, LRCH4, PML, ISG20, MAGEA2, SMN1, SMN2, ELL, PRPF31, MTDH, DYRK1A, IKBKE, PPARGC1A, ATXN2L, DDX42,
TRIM16, THAP7, APEX1, ACIN1, CIITA, SP3, PHF5A, RAD51, TP53INP2, TP53INP1, RBM39, DGKQ, TP53, CIRSR, NFE2, TOPORS, XPO1, WRAP53, CDK12, ALYREF, RBM4, HINFP, GFI1, PPP1R8, CPSF6,
CBY1, RNF4, UBE2I, DAXX, DDX20, CDK13, NUDT21, AK6, SMC6, SMC5, METTL3, FYTTD1, LSG1, CREBRF, PPP1CC, CHEK2, THOC1, ALKBH5, USP7, TOPBP1, DDX3X, LSM10, UBN1, PIP5K1A, SATB1,
NOC3L, CWC22, SF3B1, CREBBP, ZMYM2, ZPR1, BLM, KAT6A, MAPK7, SART3, RFWD3, COP1, PTEN, SNRPC, NSMCE2, ATR, AKAP17A, NHP2, SAP18, SRY, SRSF2, SRSF1, SRSF6, FRG1, U2AF2,
EIF4A3, CHTOP, SF3A3, TOP3A, CDK9, CDK2, ICE1, ICE2, SUMO2, SUMO1, TRIM69, ZBTB16, MBD1, ELF4, PYHIN1, MECOM, CHFR, PNN, PLRG1, ZC3H14, DAPK3, SPOP, RB1, DKC1, HSPA1A,
HSPA1B, EEF1G, CDC5L, SRRM1, NEK6, MORC3, POLDIP3, RREB1, RPA2, RPA1, SPTBN4, COIL, NPAT, MAGEA2B, CSNK1A1, SRRM2, GAR1, HIPK2, CASP8AP2, AFF2, SKIL, TRIM8, RDM1, EAF1, HIRA,
ASXL2, ANKS1B, TGS1, PHAX, NACC1, OIP5, RPAIN, CRNKL1, CBX4, PSKH1, APBB1, ATRX, SKI, NBN, WBP4, PATL1, MKNK2, RBM25, RBM27, TDP2, NSRP1, SARNP, PIN1, WDFY3, GEMIN6,
CSTF2, IFI16, PIAS2, TIMM50, ANKRD2, NONO, SP100, DDX1, ZC3H8, DDX39B, GEMIN7, CASC3, ZBTB1, PSPC1, TRIM22, SMNDC1, PRPF3, USPL1, ZNF473, KLHL20, NXF1, CLK3, CREB3, EIF3E, PRPF6,
CLK2, GEMIN5, GEMIN4, TENM1, SPRTN, MLIP, FBL, PLCB1, RSRC1, PRPF19, NACC2, PPIH, BASP1, SFPQ, TENM2, PARK7, N4BP1, GLIS2, PRPF4, FBLL1, ATPAF2, CXXC1, SRSF5, TFIP11, RGS14,
NOP58, U2AF1, MEF2C, SART1, SIRT1, HNRNPM, SLU7, PQBP1, EP400, EFTUD2, SRSF3, ZCCHC12, CCNL1, GLI3, BCL11A, TDG, SUMO3, MTOR, PHC1, HR, RNF6, ZNF830, SS18L1, NOLC1, WBP11,
RNF2, HIPK1, PCGF2, TOLLIP, SENP2, MAML1, MAML3, MAML2, GLI2, BMAL1, HDAC5, PIAS1, RING1, HIPK3, NR2C1, CRTC1, ZNF496, MAX

Set: nuclear body
Extra-nucleolar nuclear domains usually visualized by confocal microscopy and fluorescent antibodies to specific proteins. (Gene Ontology, GO_0016604)
